zinc ion transmembrane transporter activity
Drosophila melanogaster, Gene Ontology annotations

Enables the transfer of zinc (Zn) ions from one side of a membrane to the other.

Identifier: GO:0005385
Parent terms: is a transition metal ion transmembrane transporter activity
Child terms with annotated genes: zinc efflux transmembrane transporter activity (3)
Aspect: molecular function
Evidence codes: IBA biological aspect of ancestor; IC inferred by curator; IDA direct assay; IEA electronic annotation; IMP mutant phenotype; ISS sequence or structural similarity; TAS traceable author statement

Genes annotated directly (17):
- foi (fear-of-intimacy): enables, IDA PMID:15509557; IMP PMID:15509557; IMP PMID:37069617; IBA
- Trpm (Transient receptor potential cation channel, subfamily M): enables, IDA PMID:20889130
- Catsup (Catecholamines up): enables, IC PMID:23322169; TAS PMID:38670102; IBA
- ZnT49B (Zinc transporter 49B): enables, ISS
- ZnT86D (Zinc transporter 86D): enables, IC PMID:23322169; IEA; IBA
- Zip48C (Zinc/iron regulated transporter-related protein 48C): enables, IBA
- Zip89B (Zinc/iron regulated transporter-related protein 89B): enables, IC PMID:23322169; IBA
- ZnT41F (Zinc transporter 41F): enables, IC PMID:23322169; ISS; IBA
- Zip88E (Zinc/iron regulated transporter-related protein 88E): enables, IBA
- ZnT35C (Zinc transporter 35C): enables, IC PMID:23322169; IBA
- Zip42C.2 (Zinc/iron regulated transporter-related protein 42C.2): enables, IC PMID:23322169; IDA PMID:24063361; IBA
- Zip99C (Zinc/iron regulated transporter-related protein 99C): enables, IC PMID:23322169; IBA
- ZnT63C (Zinc transporter 63C): enables, IC PMID:23322169; IBA
- ZnT77C (Zinc transporter 77C): enables, IC PMID:23322169; IBA
- ZnT33D (Zinc transporter 33D): enables, IC PMID:23322169; ISS; IBA; IEA
- Zip71B (Zinc/iron regulated transporter-related protein 71B): enables, IMP PMID:28196538; IDA PMID:30520657; IBA
- Zip42C.1 (Zinc/iron regulated transporter-related protein 42C.1): enables, IC PMID:23322169; IDA PMID:24063361; IBA
